# EGFR (epidermal growth factor receptor)

Organism: Homo sapiens
Source: KEA3, Cheng.KSIN library
Content: kinase-substrate interactions compiled by Cheng and colleagues

Substrates (19):
ANXA1, CCDC50, CTNNB1, EPB41, EZR, GAB1, GSTP1, HDAC6, LRRK1, PCNA, PLCG1, PLD2, PPP2CA, PTK2, PTPN1, RGS16, SHC1, SHC3, VAV2
